Organism: Homo sapiens
Source: DSigDB
Evidence: kinase inhibitor profiling, MRC panel

Targets (3):
- IKBKB (inhibitor of nuclear factor kappa B kinase subunit beta): 4.0% of control activity at 10.00uM
- PIM1 (Pim-1 proto-oncogene, serine/threonine kinase): 13.0% of control activity at 10.00uM
- PIM3 (Pim-3 proto-oncogene, serine/threonine kinase): 9.0% of control activity at 10.00uM

Compound: PS-1145
